Organism: Homo sapiens
Source: Probes & Drugs

Targets (5):
- GFER (growth factor, augmenter of liver regeneration): biochemical pActivity 5.36
- IAP: biochemical pActivity 4.19
- ALPG (alkaline phosphatase, germ cell): biochemical pActivity 5.07
- PLAA (phospholipase A2 activating protein): biochemical pActivity 5.16
- ALPL (alkaline phosphatase, biomineralization associated): biochemical pActivity 4.16

Compound: ML095 Analog
